# AM 404 TTD 00001939

Organism: Homo sapiens
Source: Enrichr library DSigDB
Set type: genes related to a drug: targets, kinase assay hits, perturbation signatures and literature links
Resource: http://tanlab.ucdenver.edu/DSigDB/DSigDBv1.0/

Genes (12):
ALOX15 CACNA1B CNR1 CNR2 CYP2C9 CYP3A4 FAAH GAA HPGD MAPT PLA2G7 TDP1
